GO0032228 regulation of synaptic transmission gabaergic
Homo sapiens, miEAA, miRWalk GO mature

microRNAs (31):
hsa-miR-143-3p, hsa-miR-96-5p, hsa-let-7c-5p, hsa-miR-10b-5p, hsa-miR-20a-3p, hsa-miR-370-3p, hsa-miR-20a-5p, hsa-miR-18a-3p, hsa-let-7e-5p, hsa-let-7b-5p, hsa-let-7g-5p, hsa-miR-106b-5p, hsa-miR-877-3p, hsa-miR-217-5p, hsa-miR-193b-3p, hsa-miR-126-3p, hsa-miR-124-3p, hsa-miR-145-5p, hsa-miR-615-3p, hsa-miR-375-3p, hsa-miR-98-5p, hsa-miR-140-3p, hsa-miR-455-3p, hsa-miR-155-5p, hsa-miR-622,
hsa-miR-181d-5p, hsa-miR-181c-5p, hsa-miR-16-5p, hsa-miR-181a-5p, hsa-let-7a-5p, hsa-miR-148b-3p
